Disease: frontometaphyseal dysplasia 1
Species: Homo sapiens
Database: Rat Genome Database disease ontology annotations
Description: A frontometaphyseal dysplasia characterized by generalized skeletal dysplasia, deafness, and urogenital defects that has material basis in homozygous or hemizygous mutation in FLNA on chromosome Xq28.
Identifier: DOID:0111786
Synonyms: FMD1
Parent terms: is a X-linked recessive disease; is a frontometaphyseal dysplasia
Evidence codes: IAGP association of genotype and phenotype

Genes annotated directly (1):
- FLNA (filamin A): IAGP from ClinVar; IAGP from OMIM; IAGP from ClinVar PMID:10982489; 6 more
